# polyribonucleotide nucleotidyltransferase activity

Organism: Gallus gallus
Source: Gene Ontology annotations
Aspect: molecular function
Evidence codes: IBA biological aspect of ancestor; IEA electronic annotation

Catalysis of the reaction: RNA(n+1) + phosphate = RNA(n) + a nucleoside diphosphate.

Genes annotated directly (1):
- PNPT1 (polyribonucleotide nucleotidyltransferase 1): enables, IEA; IBA

Identifier: GO:0004654
Parent terms: is a nucleotidyltransferase activity
